Organism: Danio rerio
Source: Gene Ontology annotations
Aspect: biological process
Evidence codes: IMP mutant phenotype

Genes annotated directly (2):
- ush2a (Usher syndrome 2A (autosomal recessive, mild)): acts upstream of or within, IMP PMID:33895329
- grk7a (G protein-coupled receptor kinase 7a): acts upstream of or within, IMP PMID:16039565

Further genes annotated to more specific terms (2):
- opn4.1 (opsin 4.1)
- rho (rhodopsin)

GO term: phototransduction, visible light
The sequence of reactions within a cell required to convert absorbed photons from visible light into a molecular signal. A visible light stimulus is electromagnetic radiation that can be perceived visually by an organism; for organisms lacking a visual system, this can be defined as light with a wavelength within the range 380 to 780 nm.
Identifier: GO:0007603
Synonyms: visual cascade; visual transduction
Parent terms: is a phototransduction; is a detection of visible light
Child terms with annotated genes: G protein-coupled opsin signaling pathway (2)
